microRNA: cfa-miR-384
Species: Canis lupus familiaris
Database: miRDB v6.0
Method: targets predicted by MirTarget, scored from 50 to 100; a score above 80 is most likely real

Predicted targets, score 80 to 90 (38):
- ADAMTS4 (ADAM metallopeptidase with thrombospondin type 1 motif 4)
- ARK2N (arkadia (RNF111) N-terminal like PKA signaling regulator 2N)
- ATP6V1A (ATPase H+ transporting V1 subunit A)
- AUH (AU RNA binding methylglutaconyl-CoA hydratase)
- CNTROB (centrobin, centriole duplication and spindle assembly protein)
- DMXL1 (Dmx like 1)
- ELP3 (elongator acetyltransferase complex subunit 3)
- EMB (embigin)
- ENPP5 (ectonucleotide pyrophosphatase/phosphodiesterase family member 5)
- ERBB4 (erb-b2 receptor tyrosine kinase 4)
- FAM181A (family with sequence similarity 181 member A)
- FGF12 (fibroblast growth factor 12)
- GPM6B (glycoprotein M6B)
- GRM1 (glutamate metabotropic receptor 1)
- GTF2B (general transcription factor IIB)
- HERPUD1 (homocysteine inducible ER protein with ubiquitin like domain 1)
- HOXB2 (homeobox B2)
- JPT2 (Jupiter microtubule associated homolog 2)
- KALRN (kalirin RhoGEF kinase)
- LNPK (lunapark, ER junction formation factor)
- LOC106557449 (alveolar macrophage chemotactic factor-like)
- LRRC4C (leucine rich repeat containing 4C)
- PPP1R12A (protein phosphatase 1 regulatory subunit 12A)
- PURB (purine rich element binding protein B)
- RAB2B (RAB2B, member RAS oncogene family)
- RCAN2 (regulator of calcineurin 2)
- SCAI (suppressor of cancer cell invasion)
- SLC35F1 (solute carrier family 35 member F1)
- SRGAP1 (SLIT-ROBO Rho GTPase activating protein 1)
- SSBP2 (single stranded DNA binding protein 2)
- SUDS3 (SDS3 homolog, SIN3A corepressor complex component)
- TENT4B (terminal nucleotidyltransferase 4B)
- TEX51 (testis expressed 51)
- TNFAIP1 (TNF alpha induced protein 1)
- ULK2 (unc-51 like autophagy activating kinase 2)
- USP15 (ubiquitin specific peptidase 15)
- YIPF5 (Yip1 domain family member 5)
- ZNF790 (zinc finger protein 790)

Predicted targets, score 90 to 100 (14):
ASAP2, CFI, EPC2, KRTAP27-1, METAP2, PDE4D, PICALM, PRKACB, SLC5A6, STARD4, STRN3, TMEM74, USO1, VAMP3

Transcript models since retired from RefSeq, score 80 or more (73):
- XM_014113570
- XM_014111930
- XM_014114368
- XM_005617539
- XM_014117068
- XM_014111926
- XM_005620006
- XM_005631099
- XM_005621270
- XM_014108132
- XM_005625570
- XM_014110150
- XM_546818
- XM_545633
- XM_014106775
- XM_005627874
- XM_014120346
- XM_014114370
- XM_014113567
- XM_014121149
- XM_014118487
- XM_005639580
- XM_014113566
- XM_014118581
- XM_005627875
- XM_014108215
- XM_014114369
- XM_014121147
- XM_014119502
- XM_005617209
- XM_014118488
- XM_005639578
- XM_005639269
- XM_005639579
- XM_014111931
- XM_014106773
- XM_005627415
- XM_014118580
- XM_005640340
- XM_005639576
- XM_014108217
- XM_014111933
- XM_014114372
- XM_014112355
- XM_005635590
- XM_005627877
- XM_014114371
- XM_014113932
- XM_014121148
- XM_014106774
- XM_005631982
- XM_005639577
- XM_014111925
- XM_014118244
- XM_014106766
- XM_014106784
- XM_005631100
- XM_005627876
- XM_850249
- XM_014120491
- XM_005631101
- XM_014118578
- XM_014118579
- XM_014111932
- XM_536601
- XM_014116623
- XM_014116135
- XM_014113568
- XM_014113572
- XM_014111927
- XM_005622692
- XM_014109892
- XM_014113571
